Disease: Short-Rib Thoracic Dysplasia 20 with Polydactyly
Species: Rattus norvegicus
Database: Rat Genome Database disease ontology annotations
Identifier: DOID:9003056
Synonyms: SRTD20
Parent terms: is a asphyxiating thoracic dystrophy
Evidence codes: ISO sequence orthology

Genes annotated directly (2):
- Intu (inturned planar cell polarity protein): ISO from OMIM; ISO from ClinVar PMID:25741868
- Wdr35 (WD repeat domain 35): ISO from ClinVar PMID:25741868
